Organism: Mus musculus
Source: Mouse Genome Informatics, Mammalian Phenotype annotations of single-gene genotypes

Genes whose perturbation gives this phenotype (4):
- Ppard (peroxisome proliferator activator receptor delta): Ppard<tm1Dsvg>/Ppard<tm1Dsvg> PMID:25279796
- Fgfr3 (fibroblast growth factor receptor 3): Fgfr3<tm3.1Llm>/Fgfr3<+> PMID:37345656
- Col1a1 (collagen, type I, alpha 1): Col1a1<em1Nju>/Col1a1<+> PMID:31369917
- Clec11a (C-type lectin domain family 11, member a): Clec11a<em1Sjm>/Clec11a<em1Sjm> PMID:27976999

Phenotype: decreased energy dissipated prior to femur fracture
decrease in the fraction of total energy dissapated prior to ultimate material failure (high energy fracture) by the femur
Identifier: MP:0013646
Parent terms: is a abnormal bone strength
